Organism: Homo sapiens
Source: Harmonizome dataset ESCAPE Omics Signatures of Genes and Proteins for Stem Cells
Set type: PubMedID
Association: gene-PubMedID associations by PubMedID of publication reporting gene signature
Measurement: association by data aggregation

Genes (12):
HDGF, KRT2, LDHA, MAPK8IP3, PCBP2, SF3B3, SUPT3H, TADA1, TAF5L, TAF6L, TAF9, TRRAP

Set: Protein_GCN5_20946988
Study: PMID:20946988
